atp-dependent helicase activity
Homo sapiens, Harmonizome dataset GO Molecular Function Annotations 2015

Catalysis of the reaction: ATP + H2O = ADP + phosphate, to drive the unwinding of a DNA or RNA helix. (Gene Ontology, GO_0008026)

Link: http://amigo.geneontology.org/amigo/term/GO:0008026
Set type: molecular function

Genes (72):
DHX15 FBH1 GTF2H4 DHX16 DQX1 DDX43 DDX20 PIF1 DDX18 CHD4 DDX39B RECQL5 DHX57 DHX30 WRN RECQL4 CHD1L YTHDC2 DDX25 SKIC2 DDX56 SNRNP200 DHX32 MCM7 DHX38
DDX3X UPF1 CHD6 DDX21 ERCC3 BRIP1 MCM4 ASCC3 MOV10L1 DHX8 MRE11 RUVBL2 DHX37 DDX11 TDRD9 DDX5 IGHMBP2 TTF2 ERCC6L2 DDX54 SUPV3L1 DHX35 MCM6 CHD5 DHX40
DDX23 G3BP1 RAD50 DHX33 DHX34 GTF2F2 EIF4A3 CHD1 CHD3 DHX9 XRCC5 RTEL1 DHX29 XRCC6 DDX1 ERCC2 HELB DHX36 NBN RECQL BLM CHD2
